Organism: Xenopus laevis
Source: Alliance of Genome Resources disease annotations
Evidence codes: IEA electronic annotation

Associated genes (2):
- rps14.L (ribosomal protein S14 L homeolog): implicated via orthology, IEA based on RPS14 (Hsa)
- rps14.S (ribosomal protein S14 S homeolog): implicated via orthology, IEA based on RPS14 (Hsa)

Disease: chromosome 5q deletion syndrome
A chromosomal deletion syndrome characterized by severe macrocytic anemia erythroid hypoplasia in the bone marrow, hypolobated micromegakaryocytes and that has material basis in somatic deletion of 1 allele of the RPS14, MIR145, MIR146A and/or DDX41 genes on chromosome 5q.
Identifier: DOID:0090016
Synonyms: 5q deletion syndrome; 5q- syndrome; 5q- syndrome, refractory macrocytic anemia due to 5q deletion; MYELODYSPLASTIC SYNDROME ASSOCIATED WITH ISOLATED DEL(5Q); myelodysplastic syndrome associated with isolated del(5q) chromosome abnormality
Parent terms: is a chromosomal deletion syndrome; is a macrocytic anemia
